purine nucleotide metabolic process (GO:0006163)
Saccharomyces cerevisiae, YeastEnrichr library GO Biological Process 2018

Set type: genes annotated to a Gene Ontology biological process

Genes (15):
- ADE1 (phosphoribosylaminoimidazolesuccinocarboxamide synthase)
- ADE12 (adenylosuccinate synthase)
- ADE13 (adenylosuccinase ADE13)
- ADE16 (bifunctional phosphoribosylaminoimidazolecarboxamide formyltransferase/IMP cyclohydrolase ADE16)
- ADE17 (bifunctional phosphoribosylaminoimidazolecarboxamide formyltransferase/IMP cyclohydrolase ADE17)
- ADE2 (phosphoribosylaminoimidazole carboxylase ADE2)
- ADE5
- ADE6 (phosphoribosylformylglycinamidine synthase)
- ADE8 (phosphoribosylglycinamide formyltransferase)
- AMD1 (AMP deaminase)
- PRS1 (ribose phosphate diphosphokinase subunit PRS1)
- PRS2 (ribose phosphate diphosphokinase subunit PRS2)
- PRS3 (ribose phosphate diphosphokinase subunit PRS3)
- PRS4 (ribose phosphate diphosphokinase subunit PRS4)
- PRS5 (ribose phosphate diphosphokinase subunit PRS5)
